Organism: Homo sapiens
Source: HGNC gene groups

Members (2):
- GTF2E1
- GTF2E2

Gene group: General transcription factor IIE complex subunits (GTF2E)
Transcription factor II E (TFIIE) is one of several general transcription factors that make up the RNA polymerase II preinitiation complex. It is a tetramer of two alpha and two beta chains and interacts with TAF6/TAFII80, ATF7IP, and varicella-zoster virus IE63 protein.TFIIE recruits TFIIH to the initiation complex and stimulates the RNA polymerase II C-terminal domain kinase and DNA-dependent ATPase activities of TFIIH. Both TFIIH and TFIIE are required for promoter clearance by RNA polymerase. Transcription factor II E is encoded by the GTF2E1 and GTF2E2 genes. TFIIE is thought to be involved in DNA melting at the promoter: it contains a zinc ribbon motif that can bind single stranded DNA. References: PMID:26996949, PMID:16184598.
Identifier: HGNC group 1746
Parent terms: subgroup of General transcription factors (GTF)
